adult T-cell leukemia/lymphoma
Caenorhabditis elegans, Alliance of Genome Resources disease annotations

A T-cell acute leukemia that results in abnormal increase of lymphocytes, derives from T-cells, has material basis in human T-cell leukemia virus type 1 (Deltaretrovirus priTlym1), which is transmitted by sexual contact, transmitted by contaminated needles used by intravenous-drug users, and transmitted by breast feeding. The infection results in formation of skin lesions.

Identifier: DOID:0050523
Synonyms: acute T-cell leukemia lymphoma, HTLV I associated; adult T-cell leukemia; Adult T-cell leukemia/lymphoma (HTLV-1 positive); adult T-cell leukemia-lymphomas; adult T-cell leukemias; ATLL
Parent terms: is a T-cell acute lymphoblastic leukemia; is a viral infectious disease
Evidence codes: IEA electronic annotation

Associated genes (3):
- ceh-63 (Homeobox protein ceh-63): implicated via orthology, IEA based on TLX1 (Hsa)
- glp-1 (glp-1/Notch intracellular domain): implicated via orthology, IEA based on NOTCH1 (Hsa)
- lin-12 (lin-12/Notch intracellular domain): implicated via orthology, IEA based on NOTCH1 (Hsa)
